GO term: signaling receptor binding
Species: Arabidopsis thaliana
Database: Gene Ontology annotations
Description: Binding to one or more specific sites on a receptor molecule, a macromolecule that undergoes combination with a hormone, neurotransmitter, drug or intracellular messenger to initiate a change in cell function.
Identifier: GO:0005102
Parent terms: is a protein binding
Child terms with annotated genes: G protein-coupled receptor binding (1); receptor tyrosine kinase binding (2); receptor serine/threonine kinase binding (83); hormone receptor binding (2)
Aspect: molecular function
Evidence codes: IBA biological aspect of ancestor; IPI physical interaction; TAS traceable author statement

Genes annotated directly (21):
- CHUP1 (Hydroxyproline-rich glycoprotein family protein): enables, IPI with FKF1 PMID:36771626
- CRN (Protein kinase superfamily protein): enables, IPI with CLV2 PMID:19843317; IPI with CLV2 PMID:20626648
- RALFL7 (RALF-like 7): enables, IPI with HERK1, FER, AT5G59700 PMID:35050671; IBA
- SERK1 (somatic embryogenesis receptor-like kinase 1): enables, IPI with TMM PMID:26320950
- ITPK1 (Inositol 1,3,4-trisphosphate 5/6-kinase family protein): enables, IPI with TIR1 PMID:36124979
- SERK2 (somatic embryogenesis receptor-like kinase 2): enables, IPI with TMM PMID:26320950
- AT2G32788 (uncharacterized protein): enables, IPI with HERK1, FER, AT5G59700 PMID:35050671; IBA
- ERL1 (ERECTA-like 1): enables, IPI with TMM PMID:28536146
- CLV3 (CLAVATA3): enables, IPI with CLV2, CLV1 PMID:10915624; IBA
- AT2G32785 (uncharacterized protein): enables, IPI with HERK1, FER, AT5G59700 PMID:35050671; IBA
- AT1G06135 (uncharacterized protein): enables, IPI with AT5G25930 PMID:35617122
- RALFL16 (RALF-like 16): enables, IPI with HERK1, FER, AT5G59700 PMID:35050671; IBA
- AT2G31345 (uncharacterized protein): enables, IPI with AT5G25930 PMID:35617122
- RALFL6 (RALF-like 6): enables, IPI with HERK1, FER, AT5G59700 PMID:35050671; IBA
- SERK4 (somatic embryogenesis receptor-like kinase 4): enables, IPI with TMM PMID:26320950
- ER: enables, IPI with TMM PMID:28536146
- CML38 (calmodulin-like 38): enables, IPI with PEPR2 PMID:34618046
- STOMAGEN (stomagen): enables, IPI with TMM PMID:26083750
- IDA (Putative membrane lipoprotein): enables, TAS PMID:12972671
- CLE14 (CLAVATA3/ESR-RELATED 14): enables, IPI with CLV2 PMID:28586647
- BAK1 (BRI1-associated receptor kinase): enables, IPI with TMM PMID:26320950

Genes annotated directly: enables, IBA (19):
RALFL30 RALFL5 AT2G32885 RALFL29 RALFL26 RALFL2 RALFL12 RALFL25 RALFL9 RALFL28 RALFL11 RALFL15 AT1G60913 RALFL3 RALFL10 RALFL20 RALFL21 RALFL8 RALFL13

Further genes annotated to more specific terms (78):
AT1G07650, AT1G22885, AT1G22890, AT1G36622, AT1G36640, AT1G54957, AT1G65481, AT1G65484, AT1G65486, AT1G65490, AT1G65500, AT1G65510, AT2G24195, AT4G37295, AT5G00585, AT5G08760, AT5G27765, AT5G36907, AT5G36920, AT5G36925, AT5G44565, AT5G44567, AT5G44568, AT5G44570, AT5G44572,
AT5G44574, AT5G44575, AT5G44578, AT5G44580, AT5G44582, AT5G44585, AT5G51465, BAM1, BAM2, BIR1, CLE1, CLE10, CLE11, CLE12, CLE13, CLE16, CLE17, CLE18, CLE19, CLE2, CLE20, CLE21, CLE22, CLE25, CLE26,
CLE3, CLE4, CLE40, CLE41, CLE42, CLE43, CLE44, CLE45, CLE5, CLE6, CLE7, CLE8, CLE9, CLV1, ERL2, GER1, GER3, GP ALPHA 1, PNP-A, PUB13, PUB14, PUB29, PUB38, PUB45, PUB9,
SAUL1, TMM, XIP1
